GOBP_RESPONSE_TO_ACIDIC_PH
Mus musculus, MSigDB 2026.2.Mm, GO biological process

response to acidic pH

Exact source: GO:0010447

Members (30):
Gpr68, Lgmn, Serpinf1, Kcnk3, Kcnk1, Gpr151, Chp1, Kcnk4, Kcnk9, Scnn1a, Gpr4, Scnn1b, Gip, Asic3, Gpr65, Pkd2l1, Sst, Rab11b, Rab11fip5, Asic2, Slc9a1, Gnaq, Scnn1g, Trpv1, Pkd1l3,
Gpr31b, Ctss, Gnas, Kcne1, Asic1
